Organism: Homo sapiens
Source: Rat Genome Database disease ontology annotations
Evidence codes: EXP inferred from experiment; ISO sequence orthology

Genes annotated directly (64):
- A2M (alpha-2-macroglobulin): treatment, ISO PMID:21742475
- ACE (angiotensin I converting enzyme): treatment, ISO PMID:22595130
- ACE2 (angiotensin converting enzyme 2): treatment, ISO PMID:22595130
- ACOT1 (acyl-CoA thioesterase 1): ISO PMID:23226270
- ADIPOQ (adiponectin, C1Q and collagen domain containing): ISO PMID:24669271
- ADIPOR1 (adiponectin receptor 1): ISO PMID:24669271
- AGER (advanced glycosylation end-product specific receptor): ISO PMID:23251674 | treatment, ISO PMID:23251674
- AGT (angiotensinogen): EXP from CTD PMID:29353218
- AGTR2 (angiotensin II receptor type 2): EXP from CTD PMID:15587404
- AKT1 (AKT serine/threonine kinase 1): ameliorates, ISO PMID:36044268
- APOA1 (apolipoprotein A1): EXP from CTD PMID:18332268
- ATF6 (activating transcription factor 6): ameliorates, ISO PMID:36044268
- ATP2A2 (ATPase sarcoplasmic/endoplasmic reticulum Ca2+ transporting 2): EXP from CTD PMID:16685413; ISO PMID:21441944
- ATP7A (ATPase copper transporting alpha): treatment, ISO PMID:24927960
- BAD (BCL2 associated agonist of cell death): treatment, ISO PMID:21296063
- BAX (BCL2 associated X, apoptosis regulator): ameliorates, ISO PMID:36044268
- BCL2 (BCL2 apoptosis regulator): ISO PMID:21474815 | treatment, ISO PMID:21296063
- BRD4 (bromodomain containing 4): ISO PMID:30483785
- CASP12 (caspase 12 (gene/pseudogene)): treatment, ISO PMID:26869403
- CASP3 (caspase 3): treatment, ISO PMID:28992627
- CASP8 (caspase 8): treatment, ISO PMID:28992627
- CASP9 (caspase 9): treatment, ISO PMID:28992627
- CASQ2 (calsequestrin 2): ISO PMID:21441944
- CASR (calcium sensing receptor): ISO PMID:22137362
- CFL1 (cofilin 1): treatment, ISO PMID:27576917
- CHIT1 (chitinase 1): treatment, ISO PMID:39700960
- CTNNB1 (catenin beta 1): ISO PMID:25586361
- DDIT3 (DNA damage inducible transcript 3): ameliorates, ISO PMID:36044268
- ERBB2 (erb-b2 receptor tyrosine kinase 2): ISO PMID:22285193
- ERBB4 (erb-b2 receptor tyrosine kinase 4): ISO PMID:22285193
- H19 (H19 imprinted maternally expressed transcript): ameliorates, ISO PMID:27796346; ISO PMID:27903964; ISO PMID:36044268
- HMOX1 (heme oxygenase 1): treatment, ISO PMID:23453443; ISO PMID:23853776
- HSP90B1 (heat shock protein 90 beta family member 1): ameliorates, ISO PMID:36044268
- HSPA5 (heat shock protein family A (Hsp70) member 5): ameliorates, ISO PMID:36044268
- IGF1 (insulin like growth factor 1): EXP from CTD PMID:11375343
- IGF2R (insulin like growth factor 2 receptor): EXP from CTD PMID:36462176
- IL10 (interleukin 10): treatment, ISO PMID:23843977
- INS (insulin): EXP from CTD PMID:20828608
- INS-IGF2 (INS-IGF2 readthrough): ISO from CTD PMID:6225876
- KLK1 (kallikrein 1): EXP from CTD PMID:16129698
- LEPR (leptin receptor): EXP from CTD PMID:35235096
- MAP3K7 (mitogen-activated protein kinase kinase kinase 7): ISO PMID:22146585
- MAPK1 (mitogen-activated protein kinase 1): treatment, ISO PMID:25907942
- MAPK3 (mitogen-activated protein kinase 3): treatment, ISO PMID:25907942
- MIR140 (microRNA 140): ameliorates, ISO PMID:31078585; ISO PMID:36044268
- MTOR (mechanistic target of rapamycin kinase): ameliorates, ISO PMID:36044268
- MYC (MYC proto-oncogene, bHLH transcription factor): ISO PMID:30483785
- MYLK2 (myosin light chain kinase 2): treatment, ISO PMID:9005973
- NFE2L2 (NFE2 like bZIP transcription factor 2): ameliorates, ISO PMID:36044268 | treatment, ISO PMID:23353773; ISO PMID:23453443
- NOS3 (nitric oxide synthase 3): treatment, ISO PMID:29274332
- NOTCH1 (notch receptor 1): treatment, ISO PMID:32828943
- NPPA (natriuretic peptide A): ISO PMID:30483785 | treatment, ISO PMID:23497378
- NRG1 (neuregulin 1): ISO PMID:22285193 | treatment, ISO PMID:32828943
- PIK3CA (phosphatidylinositol-4,5-bisphosphate 3-kinase catalytic subunit alpha): ameliorates, ISO PMID:36044268
- PLN (phospholamban): ISO PMID:22185592
- PPARA (peroxisome proliferator activated receptor alpha): ISO PMID:19317897
- RYR2 (ryanodine receptor 2): EXP from CTD PMID:16685413
- SLC25A4 (solute carrier family 25 member 4): EXP from CTD PMID:18945756
- SLC8A1 (solute carrier family 8 member A1): treatment, ISO PMID:27058979
- SPP1 (secreted phosphoprotein 1): EXP from CTD PMID:16980342
- SRSF3 (serine and arginine rich splicing factor 3): EXP from CTD PMID:40631627
- TERT (telomerase reverse transcriptase): treatment, ISO PMID:21264070
- TNF (tumor necrosis factor): EXP from CTD PMID:17909696
- XDH (xanthine dehydrogenase): treatment, ISO PMID:23843977

Disease: Diabetic Cardiomyopathies
Diabetes complications in which VENTRICULAR REMODELING in the absence of CORONARY ATHEROSCLEROSIS and hypertension results in cardiac dysfunctions, typically LEFT VENTRICULAR DYSFUNCTION. The changes also result in myocardial hypertrophy, myocardial necrosis and fibrosis, and collagen deposition due to impaired glucose tolerance.
Identifier: DOID:9006945
Synonyms: Diabetic Cardiomyopathy
Parent terms: is a cardiomyopathy; is a Diabetes Complications
